Interleukin-1 receptor (IL1R)
Therapeutic Target Database, clinical trial target

Gene: IL1R1; IL1R2

Drugs by highest clinical status
Phase 1/2: Isunakinra
